# DD5

Organism: Caenorhabditis elegans
Source: WormBase anatomy annotations

Ventral cord motor neurons, reciprocal inhibitors, chnage synaptic pattern during postembryonic development

Genes expressed here (24):
- C56G2.4 (uncharacterized protein): enriched, WBPaper00061340; WBPaper00066550
- ced-10 (Ras-related protein ced-10): WBPaper00005004
- cle-1 (Collagen alpha-1(XVIII) chain;Endostatin domain-containing protein;Fibronectin type-III domain-containing protein): enriched, WBPaper00061340; WBPaper00061651; WBPaper00066550
- cnd-1 (Neurogenic differentiation factor 1): WBPaper00059932 | enriched, WBPaper00061340
- coq-8 (Atypical kinase coq-8, mitochondrial): WBPaper00027036
- dop-3 (Dopamine receptor 3): WBPaper00060815
- F14B8.5 (Prion-like-(Q/N-rich)-domain-bearing protein;Protein kinase domain-containing protein): enriched, WBPaper00061651; WBPaper00066550
- F15G9.1 (Suppressor protein SRP40): enriched, WBPaper00061340; WBPaper00066550
- F26F12.8 (uncharacterized protein): enriched, WBPaper00061340; WBPaper00066550
- flp-13 (SPSAVPLIRF-amide): WBPaper00060815 | enriched, WBPaper00061340
- flp-3 (TPLGTMRF-amide): WBPaper00060815
- ina-1 (Integrin alpha ina-1): WBPaper00057276
- kin-20 (Casein kinase I isoform delta): WBPaper00059048
- lev-8 (AcetylCholine Receptor): WBPaper00025035
- lin-39 (Homeobox protein lin-39): WBPaper00059042; WBPaper00060123; WBPaper00062521 | enriched, WBPaper00061340
- lin-41 (Protein lin-41): WBPaper00061922
- mab-5 (Homeobox protein mab-5): WBPaper00060123; WBPaper00062521 | enriched, WBPaper00061340; WBPaper00066550
- npr-1 (Neuropeptide receptor npr-1): WBPaper00005157
- T20B3.14 (Neuropeptide-Like Protein): enriched, WBPaper00061340; WBPaper00061651; WBPaper00066550
- ttr-39 (Transthyretin-like family protein): enriched, WBPaper00061340; WBPaper00061651; WBPaper00066550
- unc-25 (Glutamate decarboxylase;Glutamate decarboxylase 1): WBPaper00003350; WBPaper00003619; WBPaper00050266; 2 more | enriched, WBPaper00061340; WBPaper00061651
- unc-30 (Homeobox domain-containing protein;Homeobox protein unc-30): WBPaper00059042; WBPaper00060123 | enriched, WBPaper00061340; WBPaper00061651
- unc-46 (Lysosome-associated membrane glycoprotein 5): WBPaper00050266; WBPaper00060815 | enriched, WBPaper00061340; WBPaper00061651
- unc-47 (Vesicular GABA transporter): WBPaper00002911; WBPaper00003619; WBPaper00050266 | enriched, WBPaper00061340; WBPaper00061651

Genes expressed here: WBPaper00060123 | enriched, WBPaper00061340 (6):
unc-62, zag-1, ceh-44, dve-1, ceh-13, ceh-48

Genes expressed here: WBPaper00060123 (15):
- ceh-100 (Homeobox domain-containing protein)
- ceh-18 (Homeobox protein ceh-18;POU domain protein)
- ceh-20 (Homeobox protein ceh-20)
- ceh-21 (Homeobox protein ceh-21)
- ceh-30 (Homeobox protein ceh-30)
- ceh-38 (Homeobox protein ceh-38;One cut domain family member)
- ceh-39 (Homeobox protein ceh-39)
- ceh-41 (Homeobox domain-containing protein)
- ceh-58 (Homeobox domain-containing protein)
- ceh-74 (Homeobox domain-containing protein)
- ceh-82 (Homeobox domain-containing protein)
- ceh-88 (Homeobox domain-containing protein)
- ceh-89 (Homeodomain-only protein)
- irx-1 (Putative iroquois-class homeodomain protein irx-1)
- nsy-7 (Transcription factor nsy-7)

Genes expressed here: enriched, WBPaper00061340 (256):
aat-8, abu-4, acr-12, acr-14, acr-9, aex-3, alr-1, appg-2, asp-4, atf-2, attf-4, B0034.1, B0273.1, B0286.1, bar-1, ben-1, bkip-1, C03A3.1, C05D10.4, C09F5.3, C11H1.7, C13F10.1, C14A11.6, C14B4.2, C26D10.6,
C27D6.3, C29H12.6, C35E7.4, C42D4.18, C44C10.5, C49C3.8, C56E6.2, calf-1, cam-1, casy-1, cccp-1, ccdc-149, cdh-4, cdka-1, ceh-16, ces-1, cla-1, clip-1, cln-3.3, cmd-1, cpg-8, cpi-2, cwn-1, cwn-2, cysl-1,
dma-1, dnj-16, dsh-1, egl-21, ehs-1, elt-1, F07A5.4, F08F3.1, F10E7.9, F11A10.5, F11E6.10, F21A9.2, F22B8.7, F26F12.3, F31D4.8, F35E2.2, F38B6.6, F39B2.3, F41C3.7, F43G6.4, F45E1.1, F47E1.4, F52B10.3, F52G3.1, F53C3.4,
far-1, far-2, fbxa-152, fbxa-157, fbxa-167, fbxb-43, fbxc-48, flwr-1, fmi-1, fozi-1, frpr-6, glr-5, goa-1, gpc-2, gpr-158, gsa-1, H37A05.4, hbl-1, hil-1, hinf-1, his-41, hlh-17, hlh-32, hmg-11, hot-9,
hpo-36, iglr-3, inpp-1, jip-1, jkk-1, jnk-1, K01A2.4, K05B2.2, K08E7.6, K09F6.13, lat-1, lbp-1, lbp-3, lev-1, lev-10, lfi-1, lim-6, lin-1, lmn-1, M03E7.1, M03F4.6, madd-2, magu-3, max-1, mec-7,
mfsd-6, mig-1, mig-14, mkk-4, molo-1, mom-5, mps-2, msa-1, ncam-1, nlr-1, nmtn-1, npr-34, nrsn-1, nssp-57, nssp-58, nssp-60, nssp-84, oac-32, pdxk-1, phac-1, plx-2, pod-1, ppk-2, ppm-1.H, prkl-1,
ptp-3, ptr-20, ptrg-1, pxn-1, R02F2.1, R04B3.2, R05G6.10, R10E12.2, R11G1.7, R74.8, rab-3, rabi-1, ras-1, rgs-2, ric-19, ric-3, ric-4, rig-6, rpm-1, rpy-1, sad-1, sbt-1, sdn-1, skpo-1, snf-11,
snn-1, snt-1, sod-5, spig-12, srh-125, srh-271, sro-1, sru-24, srw-73, sto-2, strl-1, sue-1, sulp-8, svop-1, syd-1, syd-9, syg-1, T04B8.1, T04F8.9, T10B5.4, T24D5.2, T25D10.4, T25F10.3, T27E4.1, T28D9.1,
tba-1, tbc-18, tbc-7, tlp-1, tsp-20, ttyh-1, twk-23, twk-30, twk-7, uev-1, ugt-50, unc-1, unc-104, unc-14, unc-16, unc-24, unc-3, unc-40, unc-41, unc-6, unc-69, unc-71, unc-80, vab-23, VM106R.1,
W01C8.5, W05H12.1, W08A12.3, wrk-1, Y116F11A.6, Y17D7C.6, Y32H12A.1, Y34D9A.8, Y37E11AL.1, Y37F4.7, Y39B6A.7, Y47A7.2, Y47D9A.1, Y51H4A.1, Y54E10BL.3, Y54G2A.26, Y55B1AR.2, Y57G11C.22, Y67H2A.10, Y73F8A.5, Y92H12BM.1, ZC21.10, ZC434.3, ZC443.3, ZC449.8,
ZC8.6, ZK1010.10, ZK1067.4, ZK131.11, ZK287.1, zmp-5

Genes expressed here: enriched, WBPaper00061340; WBPaper00061651 (24):
- pfn-1 (Profilin-1)
- chdp-1 (Calponin homology domain-containing protein)
- rilp-1 (RILP-like protein 1)
- ilys-4 (lysozyme)
- unc-18 (Acetylcholine regulator unc-18)
- H14E04.3 (Bestrophin homolog)
- glna-3 (Putative glutaminase 3)
- flp-15 (FMRF-Like Peptide)
- unc-115 (Actin-binding lim zn-finger protein limatin involved in axon guidance)
- C06E7.2 (uncharacterized protein)
- oig-1 (Immunoglobulin domain-containing protein oig-1)
- ZK54.3 (MFS transporter)
- tsp-7 (Tetraspanin)
- tpan-1 (Antitoxin)
- Y64G10A.7 (Multiple epidermal growth factor-like domains protein 6)
- nssp-12 (Neuropeptide-Like Protein)
- nssp-19 (Neuropeptide-Like Protein)
- D1079.1 (G_PROTEIN_RECEP_F1_2 domain-containing protein)
- lntl-1 (LIN-24 (Twenty-four) Like)
- F28E10.1 (BZIP_Maf domain-containing protein;Flocculation protein FLO11-like;IF rod domain-containing protein;Muscle M-line assembly protein unc-89;Titin;Titin-like;Transposase)
- twk-46 (Two pore potassium channel protein sup-9)
- madd-4 (Protein madd-4)
- unc-76 (MitMem_reg domain-containing protein;UNC-76)
- mab-9 (T-box protein 12)

Genes expressed here: enriched, WBPaper00061651 (42):
ctc-3, F21D12.3, pck-1, R05D7.3, snb-1, unc-70, kcc-2, eat-6, F54E12.2, nlp-15, mua-3, smvt-1, F58F9.1, C46C2.2, aat-3, cebp-1, ears-1, E04F6.10, nac-3, T05H10.1, twk-43, ida-1, Y43F8B.2, ubq-1, Y67D8C.9,
nlp-78, tent-5, zip-2, ZK380.6, F46A8.13, hsp-70, W07E11.1, nssp-7, M04F3.4, ZK121.2, rskn-1, T13A10.2, cah-2, ctc-2, spi-4, Y53F4B.45, Y54E2A.10

Genes expressed here: enriched, WBPaper00066550 (54):
mca-2, sprr-2, del-1, K07A12.8, ser-7, sptf-2, lin-17, cup-5, kcnl-1, hot-6, gar-3, Y55B1BR.6, T13H5.1, nlp-14, snt-6, lect-2, gpa-13, T01G1.2, unc-77, spv-1, nex-1, C25E10.10, DH11.5, H01G02.3, npr-26,
T01G6.1, T23F2.3, F13D12.8, pbo-1, gnrr-3, F55C12.4, C08G9.1, gar-2, K09H9.9, Y44A6D.5, npr-27, cutl-19, glr-4, lin-45, R13A5.15, T19C3.3, nlp-8, mec-2, sym-2, Y43F8B.1, pfkb-1.1, unc-68, F43C9.2, fbxc-53, srw-86,
C17H11.1, lgc-35, npr-29, F46C5.4

Identifier: WBbt:0004825
Parent terms: is a DD neuron; is a ventral cord neuron
